# mmu-miR-122-5p (part 1 of 2)

Organism: Mus musculus
Source: DIANA-TarBase v9

Targets supported by AGO-IP (2):
- Brpf1 (bromodomain and PHD finger containing, 1)
- C5ar1 (complement component 5a receptor 1)

Targets supported by AGO-IP, HITS-CLIP (7):
Ago1, Dlat, Foxk2, G3bp2, Hnrnpu, Maf1, Rbm47

Targets supported by AGO-IP, HITS-CLIP, Luciferase Reporter Assay, qPCR (1):
- Aldoa (aldolase A, fructose-bisphosphate)

Targets supported by AGO-IP, HITS-CLIP, RNA-Seq (1):
- Lcorl (ligand dependent nuclear receptor corepressor-like)

Targets supported by AGO-IP, HITS-CLIP, RNA-Seq, RPF-Seq (9):
Ankrd13c, Clic4, Ctdnep1, Fundc2, Kif5b, Npepps, Ocln, Orc2, Slc25a51

Targets supported by AGO-IP, HITS-CLIP, RPF-Seq (2):
Dicer1, Git1

Targets supported by AGO-IP, RNA-Seq, RPF-Seq (11):
Calm3, Ccng1, Cd320, Cdc42bpb, Foxp2, Lrp10, Mmgt1, P4ha1, Slc25a34, Slc41a1, Slc52a2

Targets supported by AGO-IP, RNA-Seq, RPF-Seq, qPCR (1):
- Gys1 (glycogen synthase 1, muscle)

Targets supported by AGO-IP, RPF-Seq (3):
Mapre1, Micu3, Zbtb41

Targets supported by HITS-CLIP (621):
2700049A03Rik, Aamp, Abca1, Abca6, Abcb6, Abcc2, Abhd12, Ablim1, Acacb, Acadvl, Acat1, Acly, Acot13, Acot8, Acp5, Acss3, Actr10, Actr1a, Actr1b, Acvr1, Adap2, Adgrl2, Adi1, Afdn, Aff1,
Afm, Agfg1, Agtr1a, AI182371, Aifm1, Akr1c20, Aldh6a1, Aldh8a1, Aldoc, Als2, Amotl1, Angptl3, Ankhd1, Anks1, Anpep, Anxa6, Ap1b1, Ap2a1, Apc, Apip, Arf2, Arhgap1, Arhgap42, Arhgef1, Arhgef12,
Arid1a, Arid2, Asap1, Asxl1, Atg7, Atosa, Atp1b1, Atp5f1d, Atp7a, Atrx, Atxn7l1, AU040320, Bach2, Baiap2, Bche, Bcl2l2, Bclaf1, Bhlhe40, Bhmt2, Birc2, Bltp3b, Bptf, Brca2, Brd2, Brd4,
Brf1, Brwd1, Brwd3, C2cd2, C9, Cacna2d1, Cacul1, Camk1d, Camta2, Cars2, Casp8ap2, Cbs, Cbx5, Ccdc171, Ccn1, Ccnc, Cct2, Cd164, Cdc14b, Cdin1, Cdk12, Cdk16, Cdk19, Cdk4, Cdkal1,
Cdkn1b, Cenpi, Cers2, Ces1d, Ces1e, Ces4a, Cfap97, Cfh, Cgn, Chd1l, Chd2, Chd9, Chtf8, Ckap5, Clcn2, Cldn12, Cldn4, Clint1, Clpb, Clptm1, Clybl, Cnot9, Cog1, Cog4, Cog6,
Col18a1, Colgalt1, Cops7b, Cox20, Cpb2, Crk, Cryz, Csnk2a1-ps3, Ctcf, Ctps2, Ctsa, Ctsb, Ctsc, Ctsd, Cul4b, Cux1, Cxcl12, Cyb5rl, Cyp2j5, D16Ertd472e, Dag1, Dcaf1, Dcps, Dctn1, Ddi2,
Ddx41, Ddx59, Dennd10, Dennd4c, Deptor, Dhrs3, Dhrs4, Dhtkd1, Dhx15, Dhx38, Diaph1, Diaph2, Dlc1, Dlg1, Dlst, Dna2, Dnajc3, Dnm2, Dock7, Dolpp1, Dpyd, Eci2, Eea1, Eef1a1, Egr1,
Ehhadh, Eif2b4, Eif3a, Eif3b, Eif4ebp1, Eif4g3, Eng, Ep400, Epas1, Ephx2, Eral1, Erc1, Erg28, Etf1, Etfb, Exo1, Exoc6, F5, Faah, Fahd2a, Fam107b, Fam168b, Fam193a, Fam98a, Far1,
Farp1, Fasn, Fat1, Fbxo7, Fh1, Fkbp11, Fmo2, Fn1, Foxo1, Foxo3, Foxp1, Furin, G6pc1, Galm, Gapvd1, Gars1, Gata4, Gatad2a, Gcgr, Gcn1, Ggnbp2, Gigyf1, Gigyf2, Gldc, Gls2,
Glyr1, Gm57857, Gm7694, Gmfb, Gmppb, Gnai3, Gne, Golga5, Gpatch8, Gphn, Gpt2, Grem2, Gripap1, Gtf2i, Gtf3c1, Gtf3c2, H2-D1, H2-Q10, Hadh, Hal, Hcfc1, Hdac3, Hdac4, Hectd4, Helz,
Herc1, Hint1, Hipk1, Hmces, Hnf1b, Hnf4a, Hnrnpl, Hp1bp3, Hpn, Hs3st3b1, Hsdl2, Hsp90b1, Hspa9, Htatsf1, Hyal1, Idh3b, Idnk, Iffo2, Ifrd1, Ikzf4, Immt, Ino80d, Inpp4a, Inppl1, Ints7,
Ipo9, Iqsec1, Ireb2, Irs2, Itpr2, Itsn2, Jmjd8, Kat6a, Kctd13, Kctd20, Kdm3b, Kdm4c, Kdm5d, Kidins220, Kif1b, Kif21a, Klb, Klf9, Klhl15, Klhl22, Kmt2a, Kmt2c, Kmt2d, Kng1, Kyat1,
Lamc1, Larp1, Larp1b, Larp4b, Llgl2, Lmbr1, Lpp, Lrig1, Lrp1, Lrrc42, Lrrc47, Lrrc58, Lrrfip2, Luzp1, Lyst, Mad2l2, Madd, Maged1, Map2k5, Map2k7, Mapk8ip3, Mapkap1, Mast2, Mast3, Max,
Mbnl1, Mboat7, Mcc, Mcur1, Me1, Mgrn1, Mmut, Mrpl12, Mrpl38, Mrps22, Msh6, mt-Co3, Mthfd1, Mtnr1a, Mtrex, Mtrr, Mttp, Mynn, Myo10, Naa16, Nalf2, Nap1l4, Nars1, Nav2, Nbas,
Nbn, Ncoa2, Ndufa5, Ndufs1, Nf2, Nfat5, Nfix, Nfrkb, Ngef, Nhlrc2, Nolc1, Notch2, Npc1, Nt5dc3, Nubp2, Nudcd3, Nudt1, Nufip1, Numa1, Numb, Nup133, Nup98, Oga, Ola1, Orc3,
Osbpl1a, Otc, Pacsin2, Pald1, Pank2, Pard3, Pbrm1, Pdcd11, Pde4dip, Pde9a, Pdk2, Pelp1, Pgpep1, Phka2, Pi4ka, Pigq, Pigt, Pigu, Pik3r4, Pikfyve, Pipox, Pitrm1, Pla2g6, Plec, Plekha6,
Plekha7, Plg, Plin2, Plin3, Plk1, Polr1b, Polr2b, Pou2f1, Ppargc1a, Ppip5k2, Ppp3ca, Ppp3r1, Ppp4r4, Prcc, Prdm15, Prkaa2, Pros1, Proz, Prpf40a, Prpf8, Prrc2c, Psmc2, Psmc3, Psmd12, Pstk,
Ptbp3, Ptch1, Ptpn2, Ptpn23, Ptpra, Ptprd, Ptprk, Pum1, Pwp1, Pxn, Qars1, Qser1, Qsox1, Rab1a, Rabgap1l, Rad18, Rad23b, Ralgapa2, Rasa1, Rasgrp2, Rbm6, Rcc1l, Rcc2, Reps1, Retreg1,
Rhpn2, Rictor, Rif1, Rmnd5a, Rnd1, Rnf10, Rnf213, Rnf38, Rnf44, Rnpep, Rpa1, Rpap1, Rprd2, Rps5, Rrp12, Rsbn1, Samd8, Samhd1, Sap130, Sars1, Sbds, Sbf2, Scaf1, Scap, Sco2,
Scyl1, Scyl3, Sdha, Sdr42e1, Septin2, Serpina1e, Serpina6, Serpinc1, Setd1a, Setd5, Sf3b2, Sgms1, Sgpl1, Shprh, Shq1, Sin3a, Sipa1l3, Skic2, Slc11a2, Slc1a2, Slc25a23, Slc25a25, Slc25a35, Slc31a1, Slc33a2,
Slc38a3, Slc3a1, Slc41a2, Slc6a6, Slmap, Smad5, Smad9, Smarca2, Smc1a, Smg1, Smg9, Smn1, Smpd1, Smurf2, Snrnp27, Snw1, Sort1, Sp1, Spag9, Spast, Spen, Sqor, Srcap, Srrm2, Srsf2,
Stag2, Stard10, Stradb, Strn3, Stxbp2, Sun2, Syk, Synrg, Syvn1, Taf6, Tbc1d4, Tcf7l2, Tecr, Tet3, Tgif1, Tial1, Ticrr, Timd2, Tjp1, Tle1, Tle3, Tmbim6, Tmcc1, Tmem106b, Tmem175,
Tmem39a, Tmem9b, Tmpo, Tnfaip1, Tnrc18, Tnrc6a, Tns1, Tom1l2, Tor1aip1, Tpp2, Tpr, Trappc1, Trappc3, Trib1, Trim25, Trim33, Trim59, Trip11, Trnt1, Trp53bp1, Trrap, Tsc22d3, Ttc36, Ttc7b, Tti1,
Tubb5, Tut1, Txnip, Tymp, Tyw1, Ube2g1, Ube3a, Ubr2, Ubr3, Ubr4, Ugp2, Ugt2b34, Ugt3a1, Uhrf2, Upb1, Uqcrc1, Usf3, Usp42, Vps13d, Vps25, Vps33a, Vtn, Wdr59, Wdtc1, Wipf3,
Wrn, Xpc, Xpo7, Xpot, Xrcc1, Xrn2, Zbed6, Zbtb7a, Zc3h15, Zcchc24, Zfp146, Zfp207, Zfp281, Zfp36l1, Zfp568, Zfp638, Zkscan6, Zmat2, Zmym3, Zranb2, Zzef1

Targets supported by HITS-CLIP, Luciferase Reporter Assay, RNA-Seq, RPF-Seq, qPCR (1):
- Tgfbr1 (transforming growth factor, beta receptor I)

Targets supported by HITS-CLIP, RNA-Seq (76):
Abca5, Adgra3, Aff4, Alg14, Aqr, Armc8, Atf7ip, Basp1, Bmpr2, Cand1, Cavin2, Ccdc93, Cript, Cul3, Dclre1b, Dcp1a, Ddx6, Dnaaf9, Eef1e1, Eif2b1, Eif3l, Enkd1, Erbb4, Ethe1, Fcho2,
Fig4, Foxj3, Hif1an, Iars2, Ipo5, Ipo7, Khdrbs1, Lman2l, Map4, Mapk1, Mars2, Mgam, Mindy1, Mob3b, Mrpl3, Nfatc2ip, Olfml1, Osbpl8, Parp4, Phlpp1, Pigm, Ppp1ca, Ppp2r1a, Ppp6c, Prr13,
Ptcd3, Rab4a, Ranbp9, Rbm12, Ror1, Rtca, Samtor, Serp1, Slc35b3, Snx3, Sorbs1, Spg11, Sppl3, Tbc1d23, Tiprl, Tmem167, Togaram1, Ttc21b, Twf1, Ubap1, Ube2j1, Ube2z, Usp22, Usp38, Wdr77,
Zdhhc3

Targets supported by HITS-CLIP, RNA-Seq, RPF-Seq (166):
Rhot1, Dnpep, Rock2, Sec24d, Il4ra, Rars2, Rb1, Fkbp7, Zswim5, Sec22b, Anapc4, Dnajc10, Rac1, Atp6v1a, Dnajc13, Ythdf2, Sel1l3, Mindy3, Pah, Zfp36l2, Polr2a, Cpd, Nqo1, Med24, Macf1,
Cebpzos, Ubfd1, Rraga, Pex10, Erlin2, Myo5b, Reln, Ttpal, Dennd1b, Git2, Cept1, Colec10, Map3k1, Lcmt1, Foxq1, Mtmr6, Rnf19a, Hscb, Ptpa, Mief1, Klhl8, Lrba, Lnpep, Avl9, Cdkl5,
Wdr6, Ganc, Slc9a6, Ube2u, Helb, Cyp2e1, Usp6nl, Mgst1, Cd2ap, Arhgef5, Gpr107, Stx16, Myo6, Stn1, Sav1, Tbck, Anxa1, Slc25a33, B4galt1, Lasp1, Med28, Gmppa, Gnb1, Ets2, Ugdh,
Met, Dffa, Tmtc4, Tbc1d22b, Pole, Trappc10, Tln1, Esco2, Neb, Usp32, Slc23a1, Tmsb4x, Mpdu1, Cmtr1, Slc35b4, Polm, C8b, Kdm4a, Strn, Abat, Kpnb1, Ap2a2, Cep104, Dot1l, Ell2,
Prlr, Dock5, Adam10, Ints3, Gtf3c4, Colec12, Arrdc3, Lad1, Kctd5, Acap2, Snx13, Net1, Xpo4, Mal2, Neo1, Slc25a45, Tex261, Arhgef7, Pacs2, Cers6, Plekhg1, Dram2, Rab30, Galc, Plagl2,
Sertad3, Ehd3, Sos2, Bckdk, Pgrmc1, Sptlc2, S1pr1, Tpm4, Fzd8, Rc3h1, Magi3, Prmt5, 1810030O07Rik, Lipt2, Stim2, Wwc1, Flnb, Pan3, Med1, Alg2, Mlec, Homer1, Cyrib, Snai2, Bltp2,
Jak1, Plpp5, Anln, Proser1, Stx7, Rnf144b, Vcpip1, Plk3, Cemip2, Bbs7, Nek9, Mrs2, Zmiz1, Chm, Gfpt1, Phka1

Targets supported by HITS-CLIP, RPF-Seq (156):
Taf1c Dst Pcnx3 Naa25 Mycbp2 Sec16b Socs4 Atg12 Sec23ip Clk1 Hycc2 Phip Cdkn1a Top2b Zbtb4 Ubr5 Odc1 Cgnl1 Cnnm3 Zfhx3 Sesn1 Nemf Bub1b Slc30a9 Slc10a7
Sec23a Rhoq Saa4 Nlrc5 Abhd13 Bmp7 Slc35a2 Tmem65 Dmgdh Copa St3gal4 Ehd1 Mindy2 Rapgef6 Bbx Wdr3 Nacc1 Hectd1 Prkci Sec24c Pdp2 Cerkl Tango6 Mcm4 Pgm3
Epn2 Tut7 Eml3 Ddx39b Crebbp Vasn Stbd1 Rgmb Dnmbp Nipbl 1700030K09Rik Ufl1 Hdac2 Masp1 Psip1 Cdt1 Atn1 Tmem184b Cdk11b Bcl9 Tns2 Ddx49 Arid1b Ppp2r3a Eif3c
Igf2r Srrm4 Huwe1 Wdfy3 Chdh Usp34 Nfkbib Zc3h13 Zscan21 Taok3 Mtf2 Abitram Acvr1b Lrch3 Ube2q2 Fkbp9 Gemin5 Ivns1abp Map3k11 Timm17a Rfxank Socs7 Scara5 Ankrd17 Ncdn
Shroom3 Fhip1a Gcc2 Sar1a Pik3cb Tlk1 Pltp Zfp865 Smchd1 Herc2 Ctdspl2 Gorasp1 Sipa1l1 Msl1 Dennd6b Hira Supt7l Bmp1 Gskip Isg20l2 Dcaf12 Rasal2 Pold2 Ap3d1 Akap9
Gon4l Papola Chd7 Mef2d Ipo13 Ankmy2 Hipk2 Pja2 Fndc3a Poc1a Dlgap5 Bcl9l Sumf2 Tdo2 Angptl6 Zfp871 Tshz1 Ppp1r12a Gjb2 Fchsd2 Ints2 Hps6 Itpripl2 Cep76 Bltp1
Arhgap5 Hectd3 Ddx42 Sos1 Arhgap32 Cyp2j6

Targets supported by HITS-CLIP, Western Blot, qPCR (1):
- Tfdp2 (transcription factor Dp 2)

Targets supported by Luciferase Reporter Assay, RPF-Seq (1):
Slc7a1

Targets supported by Luciferase Reporter Assay, qPCR (1):
- Hfe (homeostatic iron regulator)

Targets supported by Microarrays (2):
Fech, Urod

Targets supported by Microarrays, RNA-Seq, RPF-Seq (1):
- Cpox (coproporphyrinogen oxidase)

Targets supported by Microarrays, RNA-Seq, RPF-Seq, qPCR (1):
- Alas2 (aminolevulinic acid synthase 2, erythroid)

Targets supported by Microarrays, RNA-Seq, qPCR (1):
- Hba-a1 (hemoglobin alpha, adult chain 1)

Targets supported by Microarrays, qPCR (1):
- Hmbs (hydroxymethylbilane synthase)

Targets supported by RNA-Seq (960):
1700030J22Rik, 1700037C18Rik, 1810009A15Rik, 2210408I21Rik, 2610008E11Rik, 3110040N11Rik, 5730455P16Rik, 6030458C11Rik, Aasdhppt, AB124611, Abcb7, Abi3, Acot6, Acrbp, Acta2, Actl6b, Adam12, Adamdec1, Adarb1, Adck1, Adcy6, Adh7, Adrm1, Aen, Agbl3,
Agpat5, Agtpbp1, Ahcyl1, AI597479, Ak6, Akap6, Akr1c13, Akr1c6, Akr1d1, Ankrd1, Ankrd13a, Ankrd46, Antxr1, Anxa7, Ap5m1, Apaf1, Aplf, Apob, Apobec1, Appl2, Arel1, Arhgap18, Arhgap33, Arhgef28, Ark2c,
Arl15, Arpin, Arsb, Art2b, Asap3, Asb3, Asb7, Ascc3, Aspm, Atad1, Atf6, Atl3, Atp10a, Atp1b3, Atp8a1, Atr, Atrip, AY358078, B2m, B3galnt2, B4galnt3, B4galt3, B9d1, Bag4, Bap1,
Bbs10, BC031181, Bcdin3d, Bcl10, Bdnf, Bicra, Bicral, Bloc1s3, Bloc1s5, Bmp2, Bmper, Bmyc, Bnip2, Bnip3l, Braf, Brdt, Btc, Bub1, Bud13, C1d, C1galt1, Cabcoco1, Cables1, Cacnb2, Cacng4,
Cadm4, Camk1, Cand2, Capns1, Capza2, Casp4, Casp6, Casp7, Cat, Cblb, Cbr4, Cbx3, Cby1, Ccdc117, Ccdc18, Ccdc198, Ccdc50, Ccdc61, Ccdc71, Ccdc88c, Ccdc90b, Ccl5, Ccm2l, Ccn2, Ccrl2,
Cct3, Cd1d2, Cd3d, Cd83, Cd8b1, Cd9, Cdan1, Cdc42ep3, Cdh2, Cdip1, Cdpf1, Cela1, Cenpe, Cep41, Cep43, Ces1a, Ces2h, Cfap119, Cfap418, Cfap69, Cfl1, Cgas, Chchd4, Chek2, Chmp1b2,
Chmp6, Ckap4, Cks1b, Clic3, Cmah, Cmpk2, Cmss1, Cmtr2, Cnbp, Cnep1r1, Cnih2, Cnot10, Cnr2, Coa3, Cog2, Cog3, Col4a5, Colgalt2, Commd10, Commd8, Cops4, Cops8, Coro7, Cox19, Cpap,
Cpm, Cpq, Cptp, Crbn, Crip2, Crlf3, Crym, Cse1l, Csf3r, Csrnp2, Cstb, Cstf2, Ctbs, Ctla2b, Ctso, Cul1, Cyb5r1, Cyp21a1, Cyp2d11, Cyp4a32, Cyp4f17, Cytip, D17H6S53E, D1Pas1, Daam1,
Dap, Dcaf10, Dcaf4, Dck, Dcp1b, Dctn6, Ddah2, Ddx51, Dedd2, Def6, Dennd1a, Dennd2a, Dennd2d, Dhodh, Diablo, Dip2b, Disp1, Dmbt1, Dmd, Dnai3, Dnajb1, Dnajb9, Dnajc18, Dnajc24, Dnali1,
Dner, Dnlz, Dolk, Dph7, Dpp7, Drg1, Dsel, Dtwd1, Dus4l, Dusp12, Dusp19, Dusp28, Dync2li1, Echdc1, Eef1akmt2, Efna5, Egln3, Eif2ak1, Eif4g2, Elk1, Elmod3, Elovl3, Elp4, Elp5, Emp2,
Enkur, Enpp2, Entpd4, Eola1, Ephb1, Epm2aip1, Epsti1, Ercc4, Ercc8, Eri1, Exoc4, Exosc9, Exph5, Extl2, F830016B08Rik, Faap20, Fam114a1, Fam117a, Fam131c, Fam13c, Fam171b, Fam174c, Fam185a, Fam199x, Fam20a,
Fam3a, Fancf, Fas, Fat3, Fbxl13, Fbxl17, Fbxl4, Fbxl7, Fbxo33, Fbxo36, Fbxw8, Fcgr3, Fchsd1, Fer, Fermt3, Ferry3, Fgl2, Fhod3, Flrt1, Flt1, Flvcr2, Flywch2, Fnta, Fosl2, Foxm1,
Fras1, Frmd8, Fzd3, Fzd4, Fzr1, G0s2, Galnt15, Gar1, Gas2l3, Gatc, Gca, Gga3, Ggh, Ghr, Gimap7, Ginm1, Gins4, Gk2, Glis3, Glrx, Glud1, Gm49359, Gm527, Gnal, Gng12,
Gnrh1, Gpank1, Gpbp1, Gpcpd1, Gpn3, Gpr108, Gpr161, Gpr173, Gpr4, Gpr65, Gramd2b, Gria1, Gria4, Grid2, Grpel2, Gsr, Gtf2e1, Gtf2f2, Gtf2ird2, Gxylt1, H2bc4, H3c6, H4c4, H4c8, Hars2,
Haus2, Haus5, Hax1, Hba-a2, Hcn4, Helq, Hhat, Hirip3, Hopx, Hoxa4, Hps3, Hspb6, Iba57, Ids, Ifi211, Ifih1, Ifit2, Ifnar1, Ifngr2, Igsf1, Ikzf1, Il18, Il18bp, Il6st, Ilk,
Ing3, Ino80c, Ints13, Ints9, Intu, Ipo11, Ippk, Iqce, Iqcg, Irag2, Itfg1, Itga2, Itpa, Jag2, Jagn1, Jmjd7, Josd1, Jpt2, Kank3, Kbtbd2, Kcna2, Kcnb1, Kcnq2, Kctd2, Kdf1,
Kdm1b, Khdc4, Kif11, Kif3b, Klhdc8a, Klhl9, Klrd1, Knstrn, Krt10, Kti12, Lancl1, Layn, Ldlrad3, Leo1, Letm2, Lgr4, Lins1, Lmod1, Lonrf1, Lpar4, Lrmda, Lrp11, Lrp6, Lrrc1, Lrrc49,
Lrrc8c, Lsm8, Ltb4r1, Lurap1l, Ly6a, Lynx1, Lypla1, Lyplal1, Lyrm9, Lysmd3, Lztfl1, Macroh2a2, Mad2l1bp, Magoh, Maip1, Maml2, Manba, Manbal, Map2k4, Map3k2, Map3k5, Map3k7, Map3k8, Map7d3, Map9,
Mapkapk3, Marchf6, Mb21d2, Mcat, Mcl1, Mcmbp, Mdfi, Med14, Med26, Med29, Med4, Mettl16, Mex3c, Micall2, Mief2, Mier3, Mkrn2, Mlh1, Mllt1, Mllt11, Mmp23, Mms19, Mob4, Morc2a, Morc4,
Mpp4, Mpped2, Mrpl13, Mrpl44, Msra, Msrb2, Msrb3, Mterf2, Mterf3, Mtfmt, Mthfsl, Mtm1, Mtmr10, Mtmr7, Mtus2, Mybl1, Mydgf, Myl12b, Myo18b, Myo19, Mypop, Mzt1, Nae1, Naf1, Naip1,
Naip2, Nat8l, Ncapd2, Ncapg, Ncaph, Nck1, Ncoa3, Ndc80, Ndfip1, Neto2, Neurl1a, Nfyb, Nhej1, Nhlrc3, Niban2, Ninl, Nlk, Nme5, Noc2l, Nop16, Nos1ap, Npas3, Npat, Nploc4, Nprl3,
Nr2c1, Nrbp1, Nrf1, Nt5dc1, Ntaq1, Nubpl, Nudt12, Nudt16, Nudt16l1, Nup153, Nup155, Nup205, Nup43, Nvl, Nxf1, Olfm3, Ormdl3, Osgepl1, Osgin2, Oxnad1, P2ry12, P3h2, Paip2b, Papolb, Pappa,
Parp14, Parp16, Paxx, Pcdhb17, Pcgf5, Pck2, Pcm1, Pdcd10, Pdcd6, Pdcl3, Pde7a, Pdzd4, Pex11b, Pex7, Pfn2, Pgap1, Pgghg, Pglyrp1, Phf1, Phtf2, Pi4k2b, Piga, Pin1, Pip4p1, Pip4p2,
Pip5k1a, Pitpnc1, Pitpnm3, Pkm, Pkn3, Pld1, Plk4, Plpp2, Plpp6, Plscr1, Plxna3, Pm20d2, Pmepa1, Pml, Pms2, Poc5, Poglut2, Pola2, Pold4, Polh, Polr2e, Polr3h, Pot1a, Pphln1-ps1, Ppil6,
Ppm1d, Ppm1h, Ppp1cb, Ppp1r1b, Ppp1r21, Ppp1r9a, Ppp2r2b, Ppp4r2, Ppt1, Prcp, Prdx1, Prex1, Prim1, Primpol, Prkacb, Prkca, Prkdc, Prkg1, Prkra, Prkx, Prob1, Prpf4, Prrt2, Prss12, Psen1,
Pskh1, Psma3, Psmc6, Psmd5, Pspc1, Ptcd1, Ptcd2, Ptges3, Ptpn9, Purg, Pusl1, Pxdc1, Pygo2, Qpct, Qpctl, Qsox2, Qtrt2, R3hdm1, Rab11fip5, Rab32, Rab40c, Rab5a, Rabif, Rad1, Rad51,
Rad51d, Rad9a, Ramp1, Ranbp2, Rapgef3, Rasal3, Rassf3, Rassf7, Rassf9, Raver2, Rbbp4, Rbbp9, Rbl2, Rbm12b2, Rbm7, Rbx1, Rchy1, Rdh16, Rdm1, Reep4, Rela, Rfc5, Rft1, Rgma, Rgs3,
Rhoj, Ric8b, Ripk2, Rmnd5b, Rmp24, Rnf111, Rnf138, Rnf139, Rnf166, Rnf170, Rnft1, Rpa3, Rpap3, Rpe, Rps6ka2, Rps6ka5, Rras, Rrm2, Rrm2b, Rrn3, Rslcan18, Rspo1, Rtl5, Rundc1, Rundc3b,
Rusf1, S100a4, S1pr3, Sacm1l, Sap30bp, Scaf8, Scai, Scamp3, Scg2, Sdk2, Sec13, Sec24a, Sec24b, Sec61a2, Sec61b, Selenot, Selenow, Senp5, Septin1, Septin5, Serpina3i, Serpine1, Sertad2, Setd2, Setx,
Sf3b4, Sft2d2, Sfxn5, Sgsm1, Sh3bgrl, Shc2, Shisa4, Sik2, Skp1, Slc10a5, Slc12a2, Slc13a2, Slc16a2, Slc1a6, Slc25a38, Slc25a40, Slc25a48, Slc27a1, Slc4a2, Slc61a1, Slc6a1, Slc7a4, Slc7a5, Slc8a2, Slc9a7,
Slfn1, Slx1b, Smad1, Smim29, Smpdl3a, Smyd2, Smyd3, Smyd5, Snap29, Snap47, Snapc2, Snapc5, Snapin, Snip1, Snrnp35, Snrpa, Sntb1, Sntg1, Snx24, Snx30, Snx4, Sowahc, Sox13, Sox9, Sp4,
Spa17, Spindoc, Sprtn, Srbd1, Srd5a3, Srgap3, Srxn1, Ssbp2, St3gal6, Stat5a, Stk17b, Stk4, Stmn3, Stxbp3, Suclg2, Sumo1, Susd1, Sv2a, Syap1, Sycp1, Tada3, Taf1b, Taf8, Tap2, Tardbp,
Tasl2, Tasor2, Tbc1d32, Tbc1d7, Tbcd, Tbx2, Tcea2, Tceal9, Tceanc2, Tcf12, Tchp, Tdp1, Tdrp, Tecpr2, Tefm, Tes, Tet1, Tfb1m, Tfec, Tfg, Tgfb1, Them6, Thumpd3, Tia1, Tigd2,
Tinagl1, Tipin, Tlx1, Tm2d1, Tm2d2, Tmcc2, Tmem181a, Tmem204, Tmem218, Tmem222, Tmem50a, Tmem59, Tmem64, Tmem71, Tmem86b, Tmub2, Tnfrsf1a, Tnnt1, Tnpo1, Tomm20, Topbp1, Tpbgl, Tpd52l2, Traf6, Trappc2,
Trib3, Trim6, Trit1, Trpm2, Trps1, Tsen2, Tslp, Tspan31, Tspyl2, Tsr1, Ttbk1, Ttc8, Ttf2, Ttll12, Tubb4b, Tubgcp5, Tyms, Tyw2, Uba2, Ubald2, Ube2d1, Ube2v1, Ube3c, Ubl7, Ubqln2,
Ubxn2a, Uchl1, Uchl3, Uevld, Ufc1, Uggt2, Ulk3, Unc50, Uri1, Ush2a, Usp10, Usp25, Usp30, Usp9y, Vash1, Vcl, Vill, Vps35, Wac, Washc5, Wdpcp, Wdr20, Wdr25, Wdr45, Wdr45b,
Wdr54, Wdsub1, Xiap, Xrcc4, Xtbd1, Yars2, Ybey, Yju2, Yrdc, Ywhah, Ywhaz, Zbp1, Zbtb1, Zbtb8os, Zbtb9, Zcchc10, Zcchc3, Zdhhc14, Zdhhc20, Zdhhc8, Zfp109, Zfp157, Zfp260, Zfp322a, Zfp366,
Zfp367, Zfp383, Zfp386, Zfp397, Zfp40, Zfp410, Zfp518a, Zfp551, Zfp558, Zfp566, Zfp57, Zfp58, Zfp607b, Zfp608, Zfp637, Zfp654, Zfp667, Zfp696, Zfp719, Zfp729b, Zfp740, Zfp748, Zfp759, Zfp760, Zfp781a,
Zfp791, Zfp810, Zfp938, Zfp971, Zfyve16, Zgrf1, Zkscan7, Zmat5, Zw10, Zyg11b

Targets supported by RNA-Seq, RPF-Seq (1371):
Hmcn1, Stk38l, Pik3c2a, Kifc3, Gpat2, Trim12c, Adgrg3, Atmin, Steap4, Dzip3, Obsl1, Top2a, Them7, Cdc42ep5, Csnk1g1, Plcg1, Sh3pxd2a, Slc22a3, Flvcr1, Rnf186, Tnfaip2, Lars1, Dnaaf10, Tmsb15l, Picalm,
Hdc, Tbc1d2, Arsg, Ssna1, Cd274, Evc2, Il17ra, Abhd4, Atp6v0a2, Map3k6, Ggct, Zfp3, Tmem127, Akr1b8, Naaa, Srsf10, Fmnl2, Lamb1, Hk2, Nicn1, Btnl9, Pam, Cd276, Acad12, Wdr37,
Map3k13, Tanc1, Clstn3, Prune2, H2-Aa, Ift74, Foxa1, Zfp942, Phf8, Gna14, Edc3, Lag3, Gng11, Myof, Nars2, Ahi1, Zfp738, Oxct1, Wdfy4, Stoml1, Prex2, Arrdc1, Rasip1, Ap3m2, Pacs1,
Bloc1s6, Casp12, Egfem1, Efemp1, Agpat1, Rassf2, Abhd2, Gpr39, Rnaseh1, AI661453, Bpnt1, Sdc3, Zfp709, Rasgrp3, Zfp28, Nup42, Tshz3, Vav3, Onecut1, Themis, Cryab, Nckap1l, Abtb2, Lama2, Epb41l2,
Lcp1, Tbc1d2b, Ptpn14, Tubb2a, Atp6v1h, Nol6, Spata6, Mxra8, Pxmp4, Itgb7, Kazn, Il2rg, Snx15, Itga8, Eif2ak3, Srprb, Top3a, Axin2, Clcn5, Kif3c, Esyt2, Hsd17b7, Zmynd19, Tspyl4, Serpinb6b,
Atg4c, Ubox5, Abhd6, Zfp655, Igsf6, Hmg20a, Selenbp2, Atrn, Psd2, Hlx, Stk24, Lcn2, Lamb2, Fam216a, Timp2, Axl, Dcp2, Cep128, Nedd9, Adamts14, Nynrin, Snx6, Mdfic, Lrrc61, Pdgfrb,
Tmem260, Nfam1, Dse, Plxdc2, Gsn, Slc38a7, Clptm1l, Heatr6, Pcyox1l, Erbb2, Ttc7, Ttc39a, Ypel2, Vcp, Ifi27l2b, Slc25a14, Unc13a, Col1a2, Rbp1, Rad21, Tmem161a, Snx19, Fmnl3, Ptdss2, Ace,
Slc25a26, Tpcn1, Slc22a1, Tab3, Mark1, Tmtc3, Wdr72, Uap1l1, Tbpl1, Gab1, Frs2, Kcnj8, Vipr1, Uba6, Cyb5a, Tbc1d20, Sulf1, Tmem86a, Plac8, Cdh11, Dbn1, Senp1, Hunk, Nxpe3, Tert,
Nsun3, Phf23, Chrm1, Arv1, Herc3, Gpx3, Slc39a9, Csf2rb, Plcb2, Smoc2, H1f1, Usp9x, Mrpl4, Wdr7, Adamts13, Eml6, Nova2, Caprin1, Sccpdh, Socs5, Wars1, Exo5, 1700025G04Rik, Cda, Thbs1,
Camsap2, Slfn2, Adamts15, Trpm6, Arhgef17, Cep97, Ptpn13, Peg3, Senp7, Lrat, Clec2d, Slc25a30, Tmem131, Fto, Msmo1, Capn10, Apobec3, Erich5, Tysnd1, Lysmd2, Ptrhd1, Tmem45a, Lamc3, Ncf4, Ifi207,
Abcc1, Man1c1, Cd55, Ints6, Kntc1, Rgs5, Ppp1r13b, Zfp106, Nup188, Gas6, Kbtbd12, Ulk2, Mfge8, Pak1, Ccdc8, S100a11, Calcrl, Rspry1, Ada, Cs, Pik3c2b, Zfp65, Gmfg, Plxnd1, Rtn4rl1,
Hid1, Avpr1a, Vps26c, Dclk1, Nckipsd, Ophn1, Scp2, Dgkh, Fcna, Ap1m1, Hpgd, Eef1akmt1, Cd300a, Limk1, Bicc1, Lrig2, Adam23, Zfp563, Slc16a1, Col5a2, Heg1, Zfp526, Knl1, Armcx4, Bbs1,
Stab1, Pcsk1n, Necap2, Cep162, Supt20, Zmat3, Dtx3, Strada, Reck, Chaf1a, Fbxl8, Dmpk, Arl6ip1, Eln, Atxn7, Extl3, Evpl, Sipa1l2, Mapk10, Phlpp2, Myl4, Abcd4, Lgalsl, Ahdc1, Vmp1,
Siglece, Cfap36, Bmx, Mob3a, Asah1, Slc18b1, Arl8b, Mlxip, Kbtbd7, Fam117b, D630039A03Rik, Pafah1b2, Mxra7, Golm2, Ces2e, Papln, Ly86, Wwtr1, Tmc6, Oasl1, Ppme1, Il27ra, Tm7sf2, Adgrg1, Marveld1,
Fem1b, Sap30, Impact, Asap2, Nsdhl, Pkhd1, Card11, Tie1, Pde5a, Limch1, Rab42, Det1, Rtn3, Acad9, Inpp5e, Cldn2, Cdc42se1, Aox3, Uxs1, C3ar1, Dtx3l, Zmym1, Znhit6, Xxylt1, Plgrkt,
Ptk7, Ksr1, Clec4a1, Trim35, Rcn1, Ccdc30, Vsir, H2-DMa, Tbc1d13, Vav1, Nhlrc1, Tcf21, D3Ertd751e, Fitm2, Myh10, Fam25a, Pcnx4, Shkbp1, Inhbe, Hhex, Ccl24, Btbd7, Bmp5, Fhod1, Adh4,
Stx2, Heph, Nab2, Hdhd3, Zfp128, Il10ra, Mcph1, Wwc2, Nat8f5, Zfp81, Itih5, Myo1f, Col4a1, Lgmn, Dpt, Slc35f6, Hspa13, Cbx6, Cyp4a12b, Blnk, Pramel12, Rnf135, Rapgef4, Mettl15, Tjap1,
Olfm2, Cysltr1, Tmem140, Pias3, Plekhg6, Ankrd13b, Mtmr9, Arhgef19, Ano6, Cyp2b10, Etv5, Piezo2, Dynll1, Fbxw5, Aida, Ankrd44, Lgals3bp, Nme7, Tgoln1, Itga9, Arl16, Fbxo11, Cdh1, Adcy7, D630045J12Rik,
Adamts1, Jcad, Kif3a, Ms4a6c, Fads3, Aox1, 4833439L19Rik, Dnph1, Anapc1, Mvd, Fam149a, Slc9d1, Dll4, Calr3, Zfp346, Gba2, Ehd2, Ca3, Cd86, Map1a, Tmt1a, Cdca4, Tgfbrap1, Borcs6, Ugt2b5,
C1qtnf1, Filip1l, Dnai4, Ntrk2, Lrrc8b, Dyrk2, Col5a1, Slc17a9, Kirrel1, Susd6, Msantd4, Gclc, Ttyh3, Rab11fip4, Cdhr2, Arsk, Zfp273, Trip13, Zfp870, Tor3a, Col4a2, Thumpd1, Mtmr4, Shb, Snx17,
Zbed3, Tifa, Osbpl3, Ms4a6d, Slc22a7, Snx5, Slc35a1, Atp2b2, Ppcdc, Sack1g, Ddc, Exoc5, Cd248, Camkmt, Rasgrp1, Rragd, Bbs2, Kif20b, Gdpd5, Nbea, Il16, Slc35e3, Alad, Kif21b, Ucp2,
Tlr2, Ilf2, Fuca2, Slc39a4, Hip1, Notch1, Snx32, Bambi, Mamld1, Csf2ra, Tspan15, Col3a1, Jade3, Aim2, Dph6, Hdac8, Pygb, Lama1, Snx16, Fam43a, Heatr5a, Emilin1, Plagl1, Cyp1a2, Pycr3,
Wdr62, Zfp820, Gbf1, Tlr3, Atg4a, Casp9, Ggps1, Dnah5, Dmxl2, Sp5, Zfp213, Notch4, Tbccd1, Lyz2, Itga1, Robo2, Rap2a, Slc16a10, Selenoi, Ccdc88b, Tmem101, Parp12, Arpc1b, Mup21, Adamts2,
Rapgef5, Itga2b, Zswim1, Atad2, Stk10, Slc8a1, Pygm, Ttc28, Gstm3, Ralgapa1, Lrrc20, Nudt13, Gnpda2, Sfrp1, Ccdc3, Zfp532, Rcan2, Mvb12b, Cltc, C1qtnf6, Nrg1, Cenpc1, Cyth4, Nat8, Kif4,
Eno2, Smim15, Endod1, Vwa8, Cyp2d9, Gucy1a1, Fbxo22, Clec14a, Mgat5, Vegfc, Gask1a, Lzts2, Pgm5, Scyl2, Slc2a1, Wipi1, Gdf2, Gmcl1, Mtmr11, Mpp1, Sqle, Abcb4, Atp6v0e, Afp, Zmym4,
Bcl3, Ajuba, Hpse, Coil, Wfdc17, Cep290, Rab3b, Ift56, Lrrc32, Grk5, Traf7, Cmas, Tbx20, C7, Cdc14a, Ccdc28b, Wnk4, Mvk, Sat2, Acp2, Crygn, Prpf31, Bcam, Mras, Nsf
